Organism: Homo sapiens
Source: Human Phenotype Ontology gene annotations

Genes with this phenotype in their diseases (20):
- SIX3 (SIX homeobox 3): Semilobar holoprosencephaly (ORPHA:220386, frequent); Midline interhemispheric variant of holoprosencephaly (ORPHA:93926, frequent); Lobar holoprosencephaly (ORPHA:93924, occasional); 1 more
- PLCH1 (phospholipase C eta 1): Alobar holoprosencephaly (ORPHA:93925, frequent)
- NODAL (nodal growth differentiation factor): Semilobar holoprosencephaly (ORPHA:220386, frequent); Midline interhemispheric variant of holoprosencephaly (ORPHA:93926, frequent); Lobar holoprosencephaly (ORPHA:93924, occasional); 1 more
- STIL (STIL centriolar assembly protein): Semilobar holoprosencephaly (ORPHA:220386, frequent); Midline interhemispheric variant of holoprosencephaly (ORPHA:93926, frequent); Lobar holoprosencephaly (ORPHA:93924, occasional); 1 more
- DLL1 (delta like canonical Notch ligand 1): Semilobar holoprosencephaly (ORPHA:220386, frequent); Midline interhemispheric variant of holoprosencephaly (ORPHA:93926, frequent); Lobar holoprosencephaly (ORPHA:93924, occasional); 1 more
- CRIPTO (cripto, EGF-CFC family member): Semilobar holoprosencephaly (ORPHA:220386, frequent); Midline interhemispheric variant of holoprosencephaly (ORPHA:93926, frequent); Lobar holoprosencephaly (ORPHA:93924, occasional); 1 more
- TGIF1 (TGFB induced factor homeobox 1): Semilobar holoprosencephaly (ORPHA:220386, frequent); Midline interhemispheric variant of holoprosencephaly (ORPHA:93926, frequent); Lobar holoprosencephaly (ORPHA:93924, occasional); 1 more
- GLI2 (GLI family zinc finger 2): Semilobar holoprosencephaly (ORPHA:220386, frequent); Midline interhemispheric variant of holoprosencephaly (ORPHA:93926, frequent); Lobar holoprosencephaly (ORPHA:93924, occasional); 1 more
- SHH (sonic hedgehog signaling molecule): Semilobar holoprosencephaly (ORPHA:220386, frequent); Midline interhemispheric variant of holoprosencephaly (ORPHA:93926, frequent); Lobar holoprosencephaly (ORPHA:93924, occasional); 1 more
- PTCH1 (patched 1): Semilobar holoprosencephaly (ORPHA:220386, frequent); Midline interhemispheric variant of holoprosencephaly (ORPHA:93926, frequent); Lobar holoprosencephaly (ORPHA:93924, occasional); 1 more
- ZIC2 (Zic family zinc finger 2): Semilobar holoprosencephaly (ORPHA:220386, frequent); Midline interhemispheric variant of holoprosencephaly (ORPHA:93926, frequent); Lobar holoprosencephaly (ORPHA:93924, occasional); 1 more
- FGF8 (fibroblast growth factor 8): Semilobar holoprosencephaly (ORPHA:220386, frequent); Midline interhemispheric variant of holoprosencephaly (ORPHA:93926, frequent); Lobar holoprosencephaly (ORPHA:93924, occasional); 1 more
- DISP1 (dispatched RND transporter family member 1): Semilobar holoprosencephaly (ORPHA:220386, frequent); Midline interhemispheric variant of holoprosencephaly (ORPHA:93926, frequent); Lobar holoprosencephaly (ORPHA:93924, occasional); 1 more
- ATN1 (atrophin 1): congenital hypotonia, epilepsy, developmental delay, and digital anomalies (OMIM:618494, 4/8)
- GAS1 (growth arrest specific 1): Semilobar holoprosencephaly (ORPHA:220386, frequent); Midline interhemispheric variant of holoprosencephaly (ORPHA:93926, frequent); Lobar holoprosencephaly (ORPHA:93924, occasional); 1 more
- CDON (cell adhesion associated, oncogene regulated): Semilobar holoprosencephaly (ORPHA:220386, frequent); Midline interhemispheric variant of holoprosencephaly (ORPHA:93926, frequent); Lobar holoprosencephaly (ORPHA:93924, occasional); 1 more
- FGFR1 (fibroblast growth factor receptor 1): Semilobar holoprosencephaly (ORPHA:220386, frequent); Lobar holoprosencephaly (ORPHA:93924, occasional)
- STAG2 (STAG2 cohesin complex component): Semilobar holoprosencephaly (ORPHA:220386, frequent); Alobar holoprosencephaly (ORPHA:93925, frequent)
- FOXH1 (forkhead box H1): Semilobar holoprosencephaly (ORPHA:220386, frequent); Midline interhemispheric variant of holoprosencephaly (ORPHA:93926, frequent); Lobar holoprosencephaly (ORPHA:93924, occasional); 1 more
- SMC1A (structural maintenance of chromosomes 1A): Semilobar holoprosencephaly (ORPHA:220386, frequent)

Phenotype: Aplasia of the falx cerebri
A developmental defect characterized by aplasia of the Falx cerebri.
Identifier: HP:0010654
Synonyms: Absent cerebral falx
Parent terms: is a Abnormality of the falx cerebri
